methylenetetrahydrofolate dehydrogenase (NADP+) activity (GO:0004488)
Homo sapiens, miEAA, GO Annotations indirect mature

microRNAs (194):
hsa-miR-6795-5p, hsa-miR-548f-5p, hsa-miR-30e-3p, hsa-miR-616-3p, hsa-miR-4670-3p, hsa-miR-3713, hsa-miR-330-5p, hsa-miR-3160-3p, hsa-miR-302c-5p, hsa-miR-548g-5p, hsa-miR-500a-5p, hsa-miR-5189-5p, hsa-miR-5196-5p, hsa-miR-548a-5p, hsa-miR-7109-5p, hsa-miR-548ay-5p, hsa-miR-4277, hsa-miR-548j-5p, hsa-miR-214-3p, hsa-let-7a-5p, hsa-miR-3619-5p, hsa-miR-4714-3p, hsa-miR-6511a-5p, hsa-miR-4646-5p, hsa-miR-558,
hsa-miR-96-5p, hsa-miR-92a-2-5p, hsa-miR-382-5p, hsa-miR-4747-5p, hsa-miR-616-5p, hsa-miR-19a-3p, hsa-miR-8071, hsa-miR-30d-3p, hsa-miR-548as-5p, hsa-miR-548aq-5p, hsa-miR-548o-5p, hsa-miR-650, hsa-miR-548x-5p, hsa-miR-6506-5p, hsa-miR-939-3p, hsa-miR-877-5p, hsa-miR-421, hsa-miR-548aw, hsa-miR-548p, hsa-miR-495-5p, hsa-miR-328-5p, hsa-miR-4486, hsa-miR-6844, hsa-miR-4477a, hsa-miR-193b-3p,
hsa-miR-4487, hsa-miR-6508-3p, hsa-miR-5683, hsa-miR-378a-5p, hsa-miR-17-3p, hsa-miR-2114-5p, hsa-miR-548au-5p, hsa-miR-548l, hsa-miR-4452, hsa-miR-649, hsa-miR-2681-5p, hsa-miR-197-3p, hsa-miR-1468-3p, hsa-miR-3622b-5p, hsa-miR-6760-3p, hsa-miR-4291, hsa-miR-6729-5p, hsa-miR-195-3p, hsa-miR-502-3p, hsa-miR-568, hsa-miR-548av-5p, hsa-miR-6134, hsa-miR-548q, hsa-miR-6804-3p, hsa-miR-19b-3p,
hsa-miR-4649-5p, hsa-miR-6880-5p, hsa-miR-548as-3p, hsa-miR-501-3p, hsa-miR-2276-5p, hsa-miR-548h-5p, hsa-miR-106b-5p, hsa-miR-139-3p, hsa-miR-4793-3p, hsa-miR-548ad-5p, hsa-miR-3668, hsa-miR-548i, hsa-miR-4680-3p, hsa-miR-6840-3p, hsa-miR-455-3p, hsa-miR-548b-5p, hsa-miR-4999-3p, hsa-miR-1910-5p, hsa-miR-576-3p, hsa-miR-1292-3p, hsa-miR-34a-3p, hsa-miR-548c-5p, hsa-miR-548ab, hsa-miR-29c-3p, hsa-miR-425-3p,
hsa-miR-6771-5p, hsa-miR-4433a-3p, hsa-miR-6885-5p, hsa-miR-7977, hsa-miR-548d-5p, hsa-miR-20b-3p, hsa-miR-371b-5p, hsa-miR-30a-3p, hsa-miR-9-5p, hsa-miR-761, hsa-miR-204-3p, hsa-miR-6735-3p, hsa-miR-1285-3p, hsa-miR-548ap-5p, hsa-miR-4472, hsa-miR-1-3p, hsa-miR-4455, hsa-miR-506-5p, hsa-miR-30e-5p, hsa-miR-3187-5p, hsa-miR-155-5p, hsa-miR-16-5p, hsa-miR-612, hsa-miR-4650-5p, hsa-miR-3614-5p,
hsa-miR-665, hsa-miR-6086, hsa-miR-5584-3p, hsa-miR-3617-3p, hsa-miR-6867-5p, hsa-miR-7703, hsa-miR-548am-5p, hsa-miR-6746-5p, hsa-miR-378g, hsa-miR-6512-3p, hsa-miR-548y, hsa-miR-371a-5p, hsa-miR-548n, hsa-miR-922, hsa-miR-548ae-5p, hsa-miR-186-5p, hsa-miR-6516-5p, hsa-miR-6887-5p, hsa-miR-548ak, hsa-miR-4768-3p, hsa-miR-744-5p, hsa-miR-372-5p, hsa-miR-3612, hsa-miR-324-5p, hsa-miR-1200,
hsa-miR-4447, hsa-miR-508-5p, hsa-miR-6499-3p, hsa-miR-501-5p, hsa-miR-4314, hsa-miR-500a-3p, hsa-miR-1324, hsa-miR-215-3p, hsa-miR-3140-5p, hsa-miR-203a-5p, hsa-miR-548w, hsa-miR-6860, hsa-miR-766-3p, hsa-miR-559, hsa-miR-4726-5p, hsa-miR-8054, hsa-miR-3165, hsa-miR-377-5p, hsa-miR-619-5p, hsa-miR-548k, hsa-miR-548aj-5p, hsa-miR-574-5p, hsa-miR-6720-5p, hsa-miR-34b-3p, hsa-miR-625-5p,
hsa-miR-326, hsa-miR-5588-3p, hsa-miR-661, hsa-miR-1910-3p, hsa-miR-373-5p, hsa-miR-548ar-5p, hsa-miR-8485, hsa-miR-30d-5p, hsa-miR-4640-5p, hsa-miR-548bb-5p, hsa-miR-1827, hsa-miR-6500-3p, hsa-miR-4257, hsa-miR-4687-5p, hsa-miR-4643, hsa-miR-548ag, hsa-miR-4252, hsa-miR-2467-3p, hsa-miR-3192-5p
